# Ganglioside GT3 (d18:1/18:0)

Organism: Homo sapiens
Source: Harmonizome dataset HMDB Metabolites of Enzymes
Set type: metabolite
Association: protein-metabolite associations by manual literature curation
Measurement: association by literature curation

Genes (39):
B3GALT5 B3GNT5 CD1A CD1B CD1C CD1D CD1E CPTP GBA2 GBGT1 GLTP GLTPD2 GM2A GPAA1 LBP NPC2 PIGA PIGB PIGC PIGF PIGG PIGH PIGK PIGL PIGM
PIGN PIGO PIGP PIGQ PIGS PIGT PIGU PIGV PIGW PIGX PIGY PIGZ PLEKHA8 PLEKHA8P1

Link: http://www.hmdb.ca/metabolites/HMDB12070
